primary piRNA processing
Caenorhabditis elegans, Gene Ontology annotations

The process involved in converting precursor piRNAs into non-overlapping, contiguous primary piRNAs (approximately 24-30-nt piRNAs with a preference for a 5' uridine (U) via the endonucleolytic activity of cytosolic PIWI. This may include pre-piRNA maturation of 3' ends by trimming and 2'-O-methylation.

Identifier: GO:0140990
Parent terms: is a piRNA processing
Aspect: biological process
Evidence codes: IDA direct assay

Genes annotated directly (4):
- tofu-1 (Schlafen-like protein 1): involved in, IDA PMID:37758951
- tofu-2 (Schlafen-like protein 2): involved in, IDA PMID:37758951
- slfl-4 (Schlafen-like protein 4): involved in, IDA PMID:37758951
- slfl-3 (Schlafen-like protein 3): involved in, IDA PMID:37758951

Complexes and other annotated entities (2):
- PUCH ribonuclease complex, slfl-4 variant: involved in, IDA PMID:37758951
- PUCH ribonuclease complex, slfl-3 variant: involved in, IDA PMID:37758951
